# Cancer cell, Lung, Lung Squamous Cell Carcinoma

Organism: Homo sapiens
Source: CellMarker 2.0
Tissue: Lung
Condition: Lung Squamous Cell Carcinoma

Marker genes (2):
- TP63 (tumor protein p63): experiment (PMID 33953163)
- KRT5 (keratin 5): reported as CK5; experiment (PMID 33953163)

Cell Ontology: CL:0001064
Papers: Single-cell profiling of tumor heterogeneity and the microenvironment in advanced non-small cell lung cancer. Nature communications 2021 (PMID 33953163)
